# Bart-Pumphrey syndrome

Organism: Homo sapiens
Source: Rat Genome Database disease ontology annotations
Evidence codes: EXP inferred from experiment; IAGP association of genotype and phenotype

A syndrome that is characterized by leukonychia, wart-like skin growths, palmoplantar keratoderma and hearing loss, has material basis in heterozygous mutation in the GJB2 gene on chromosome 13q12.

Genes annotated directly (1):
- GJB2 (gap junction protein beta 2): EXP from CTD; IAGP from ClinVar; IAGP from OMIM; 32 more

Identifier: DOID:0050658
Synonyms: BAPS; knuckle pads, leukonychia, and sensorineural deafness; knuckle pads, leukonychia, deafness, and keratosis palmoplantaris
Parent terms: is a autosomal dominant disease; is a sensorineural hearing loss; is a syndrome; is a palmoplantar keratosis; is a Multiple Abnormalities
